Disease: Smith-McCort dysplasia 2
Species: Xenopus laevis
Database: Alliance of Genome Resources disease annotations
Description: A Smith-McCort dysplasia that is characterized by short trunk dwarfism with a barrel-shaped chest, rhizomelic limb shortening and that has material basis in homozygous or compound heterozygous mutation in the RAB33B gene on chromosome 4q31.
Identifier: DOID:0081271
Synonyms: SMC2
Parent terms: is a Smith-McCort dysplasia
Evidence codes: IEA electronic annotation

Associated genes (2):
- rab33b.S (RAB33B, member RAS oncogene family S homeolog): implicated via orthology, IEA based on RAB33B (Hsa)
- rab33b.L (RAB33B, member RAS oncogene family L homeolog): implicated via orthology, IEA based on RAB33B (Hsa)
